PPARG::RXRA (mouse)
Mus musculus, Enrichr library TRANSFAC and JASPAR PWMs

Set type: genes with a predicted binding motif of a transcription factor near the promoter
Resource: http://jaspar.genereg.net/html/DOWNLOAD/

Genes (12):
- 4930526I15Rik (RIKEN cDNA 4930526I15 gene)
- Atp6v0a2 (ATPase, H+ transporting, lysosomal V0 subunit A2)
- Ccl28 (C-C motif chemokine ligand 28)
- Mylk (myosin, light polypeptide kinase)
- Prss35 (serine protease 35)
- Rn4.5s (4.5S RNA)
- Snord116 (small nucleolar RNA, C/D box 116 cluster)
- Snord116l1 (small nucleolar RNA, C/D box 116-like 1)
- Snord116l2 (small nucleolar RNA, C/D box 116-like 2)
- Mucl2 (mucin-like 2)
- Tirap (toll-interleukin 1 receptor (TIR) domain-containing adaptor protein)
- Vamp7 (vesicle-associated membrane protein 7)
